Gene set: PBMC-L3-CD4+ Naive T
Species: Homo sapiens
Database: Enrichr library Azimuth 2023
Set type: marker genes of a cell type
Resource: https://azimuth.hubmapconsortium.org/

Genes (9):
- CCR7 (C-C motif chemokine receptor 7)
- CD4 (CD4 molecule)
- FHIT (fragile histidine triad diadenosine triphosphatase)
- IL7R (interleukin 7 receptor)
- LDHB (lactate dehydrogenase B)
- LEF1 (lymphoid enhancer binding factor 1)
- NUCB2 (nucleobindin 2)
- SARAF (store-operated calcium entry associated regulatory factor)
- TRAT1 (T cell receptor associated transmembrane adaptor 1)
